Organism: Caenorhabditis elegans
Source: WormEnrichr
Each entry lists genes linked to a human disease.

sulp-8, sulp-2, sulp-3, sulp-4, sulp-5, sulp-6, sulp-7 (congenital secretory chloride diarrhea 1(DOID:0060296))
sulp-8, sulp-2, sulp-3, sulp-4, sulp-5, sulp-6, sulp-7 (autosomal recessive nonsyndromic deafness 4(DOID:0110498))
sulp-8, sulp-2, sulp-3, sulp-4, sulp-5, sulp-6, sulp-7 (autosomal recessive nonsyndromic deafness 61(DOID:0110513))
sulp-8, sulp-2, sulp-3, sulp-4, sulp-5, sulp-6, sulp-7 (achondrogenesis type IB(DOID:0080055))
nphp-4, ift-139, mks-3, mksr-1, mks-1, mksr-2, mks-2, nphp-1 (nephronophthisis(DOID:12712))
W02B3.7, T07D3.4, T07A5.1, W02B3.4, Y22D7AL.11 (Fukuyama congenital muscular dystrophy(DOID:0050559))
W02B3.7, T07D3.4, T07A5.1, W02B3.4, Y22D7AL.11 (autosomal recessive limb-girdle muscular dystrophy type 2M(DOID:0110296))
W02B3.7, T07D3.4, T07A5.1, W02B3.4, Y22D7AL.11 (dilated cardiomyopathy 1X(DOID:0110444))
pitr-3, pitr-5, pitr-6, pitr-1, pitr-2 (basal ganglia calcification(DOID:0060230))
Y39B6A.34, sco-1, taco-1, cox-10, cox-6B (cytochrome-c oxidase deficiency disease(DOID:3762))
mks-3, mksr-1, mks-1, mksr-2, mks-2, tmem-231 (Meckel syndrome(DOID:0050778))

Collection: Human Diseases from WormBase 2018
